CALCOCO1 (Homo sapiens): relations recorded in curated interaction databases

CALCOCO1 interacts with AHCY (IntAct) [PMID 28877994]; AP2B1 (BioGRID) [PMID 33961781, 35271311]; AP2M1 (IntAct/BioGRID) [PMID 26186194, 28514442, 33961781]; APBB1 (IntAct) [PMID 24284412]; APP (BioGRID) [PMID 21832049]; APTX (IntAct/BioGRID/HPRD) [PMID 16713569]; ARHGAP18 (BioGRID) [PMID 35271311]; ARNT (BioGRID) [PMID 19324882, 21512126]; ATG16L1 (BioGRID) [PMID 33961781]; AURKA (IntAct/BioGRID) [PMID 26186194, 28514442, 32707033, 32989298, 33961781]; B2M (IntAct) [PMID 20064372]; BFSP2 (IntAct/BioGRID) [PMID 28514442, 32296183, 33961781]; C10orf88 (BioGRID) [PMID 33961781]; CA10 (IntAct/BioGRID) [PMID 26186194, 28514442, 33961781]; CALCOCO2 (BioGRID) [PMID 33545068]; CCL27 (HPRD) [PMID 16344550]; CEP19 (IntAct/BioGRID) [PMID 25416956, 32296183]; CFTR (IntAct) [PMID 36012204]; CREBBP (HPRD) [PMID 16931570]; CRYBA2 (IntAct/BioGRID/HPRD) [PMID 16189514]; CTTN (IntAct) [PMID 28877994]; CWF19L2 (IntAct/BioGRID) [PMID 25416956, 32296183]; CYP51A1 (BioGRID) [PMID 35271311]; CYTH1 (BioGRID) [PMID 33961781]; CYTH3 (IntAct/BioGRID/HPRD) [PMID 16189514].
CALCOCO1 interacts with DUSP13A (BioGRID) [PMID 25416956, 32296183]; DUSP13B (IntAct/BioGRID) [PMID 25416956, 32296183]; ENKD1 (IntAct/BioGRID) [PMID 32296183]; EP300 (BioGRID/HPRD) [PMID 16717280, 16931570]; FAM161A (IntAct/BioGRID) [PMID 25416956]; FAS (BioGRID) [PMID 34917906]; FOSL1 (IntAct/BioGRID/HPRD) [PMID 16189514]; FOSL2 (IntAct/BioGRID) [PMID 26186194, 28514442, 33961781]; FXR1 (IntAct/BioGRID) [PMID 21653829]; GABARAP (BioGRID) [PMID 31971854]; GABARAPL1 (IntAct/BioGRID) [PMID 31971854, 32296183]; GABARAPL2 (IntAct/BioGRID) [PMID 25416956, 31971854]; GRIK2 (IntAct/BioGRID) [PMID 21988832]; GRK2 (BioGRID) [PMID 35271311]; HNRNPL (BioGRID) [PMID 28611215]; IPP (HPRD) [PMID 15522220]; IQCJ-SCHIP1 (BioGRID) [PMID 33961781]; ISOC1 (IntAct/BioGRID) [PMID 25416956]; KRT14 (BioGRID) [PMID 33961781]; KRT15 (IntAct/BioGRID/HPRD) [PMID 16189514]; KRT16 (BioGRID) [PMID 33961781]; KRT19 (BioGRID) [PMID 34079125]; KRT23 (BioGRID) [PMID 33961781]; KRT31 (BioGRID) [PMID 33961781]; KRT37 (BioGRID) [PMID 33961781].
CALCOCO1 interacts with MAFF (IntAct/BioGRID) [PMID 26186194, 28514442, 33961781]; MAFK (BioGRID) [PMID 33961781]; MAP1LC3A (BioGRID) [PMID 31971854]; MAP1LC3B (BioGRID) [PMID 31971854, 33545068]; MAP1LC3C (BioGRID) [PMID 31971854]; MAPK1 (BIND/HPRD) [PMID 15489336]; MYH6 (BioGRID) [PMID 29187741]; NAPA (IntAct) [PMID 28877994]; NAPG (IntAct) [PMID 28877994]; NBR1 (BioGRID) [PMID 33545068]; NDC80 (IntAct/BioGRID/HPRD) [PMID 16189514, 25416956, 33961781]; NEDD4 (BioGRID) [PMID 19953087]; NUDCD2 (BioGRID) [PMID 32665550]; PCBD1 (IntAct/BioGRID) [PMID 20211142]; PHGDH (IntAct) [PMID 28877994]; PLEKHA7 (IntAct) [PMID 28877994]; POLR2A (BioGRID) [PMID 29187741]; PRKAA2 (IntAct/BioGRID) [PMID 32296183]; RABGGTB (IntAct/BioGRID) [PMID 26186194, 28514442, 33961781]; RALBP1 (IntAct/BioGRID) [PMID 28514442, 33961781]; RNF8 (IntAct/BioGRID) [PMID 32296183]; RPN1 (IntAct) [PMID 28877994]; RPRD1B (IntAct) [PMID 28877994]; RPSA (IntAct) [PMID 28877994]; RRBP1 (IntAct) [PMID 28877994].
CALCOCO1 interacts with RSPRY1 (IntAct) [PMID 28877994]; SAFB (IntAct) [PMID 28877994]; SCHIP1 (BioGRID) [PMID 33961781]; SDC4 (IntAct) [PMID 28877994]; SEC13 (IntAct) [PMID 28877994]; SEC23A (IntAct) [PMID 28877994]; SEC23B (IntAct) [PMID 28877994]; SEC24C (IntAct) [PMID 28877994]; SEH1L (IntAct) [PMID 28877994]; SEMA7A (IntAct) [PMID 28877994]; SEPHS1 (IntAct) [PMID 28877994]; SEPTIN2 (IntAct) [PMID 28877994]; SEPTIN7 (IntAct) [PMID 28877994]; SERPINH1 (IntAct) [PMID 28877994]; SET (IntAct) [PMID 28877994]; SETD1A (IntAct) [PMID 28877994]; SF1 (IntAct) [PMID 28877994]; SFPQ (IntAct) [PMID 28877994]; SGF29 (IntAct) [PMID 28877994]; SGTA (IntAct) [PMID 28877994]; SH3GL1 (IntAct) [PMID 28877994]; SH3GL3 (IntAct/BioGRID/HPRD) [PMID 16169070]; SH3KBP1 (IntAct) [PMID 28877994]; SHANK3 (IntAct/BioGRID) [PMID 21653829]; SHKBP1 (IntAct) [PMID 28877994].
CALCOCO1 interacts with SIPA1L3 (IntAct) [PMID 28877994]; SLBP (IntAct) [PMID 28877994]; SLU7 (BioGRID) [PMID 33961781]; SMN1 (IntAct) [PMID 28877994]; SMN2 (IntAct) [PMID 28877994]; SMTN (IntAct) [PMID 28877994]; SMURF1 (BioGRID) [PMID 20804422]; SNRNP70 (IntAct) [PMID 28877994]; SNW1 (IntAct) [PMID 28877994]; SNX9 (IntAct) [PMID 28877994]; SORBS1 (IntAct) [PMID 28877994]; SORBS2 (IntAct) [PMID 28877994]; SPINT1 (IntAct) [PMID 28877994]; SPTAN1 (IntAct) [PMID 28877994]; SPTBN1 (IntAct) [PMID 28877994]; SQSTM1 (IntAct/BioGRID) [PMID 28877994, 33545068]; SRC (IntAct) [PMID 28877994]; SRP14 (BioGRID) [PMID 35271311]; SRP9 (BioGRID) [PMID 35271311]; SRPK2 (BioGRID) [PMID 26167880]; SRRM2 (IntAct) [PMID 28877994]; SRRT (IntAct) [PMID 28877994]; SSR1 (IntAct) [PMID 28877994]; STOML2 (IntAct) [PMID 28877994]; STON2 (IntAct) [PMID 28877994].
CALCOCO1 interacts with SYCE1 (BioGRID) [PMID 33961781]; TADA2A (BIND) [PMID 15489336]; TBC1D15 (IntAct/BioGRID) [PMID 25416956]; TBC1D17 (IntAct/BioGRID/HPRD) [PMID 16169070]; TPM3 (IntAct/BioGRID) [PMID 28514442]; TPM3P9 (BioGRID) [PMID 33961781]; TRIM67 (BioGRID) [PMID 36215168]; TXLNB (IntAct/BioGRID) [PMID 28514442, 33961781]; ZMAT2 (IntAct/BioGRID) [PMID 32296183].